Gene set: OVCAR-8
Species: Homo sapiens
Database: Enrichr library DepMap WG CRISPR Screens Sanger CellLines 2019
Set type: genes whose CRISPR knockout reduces the fitness of a cancer cell line
Resource: https://depmap.org/

Genes (807):
A1BG, AARS2, ACIN1, ACLY, ACO2, ACSL3, ACSL4, ACTB, ACTR1A, ACTR8, ADAT3, ADCK2, ADH5, AGAP7P, AIFM1, AIRIM, AJM1, AK2, AKIP1, ALG10, ALG10B, ALG13, AMD1, AMY1B, ANAPC15,
ANKRD36, ANLN, AP1S2, AP3B1, AQP7, ARFRP1, ARHGAP21, ARHGAP24, ARHGAP29, ARID2, ARL1, ARPC2, ASCC3, ASH2L, ATAD3A, ATP23, ATP5F1B, ATP5F1C, ATP5MGL, ATP5PB, ATP5PD, ATP5PF, ATP5PO, BARD1, BCL2L12,
BNIP3, BORA, BRCA1, BRD2, BRD7, BRD8, BRI3, BRI3BP, BRWD1, BTAF1, BTF3, BUD13, C16orf90, C19orf25, C1D, C1orf52, C2orf68, C3orf36, C3orf38, C9orf78, CASTOR3P, CCAR1, CCDC107, CCDC12, CCDC144A,
CCDC144NL, CCDC158, CCDC174, CCDC6, CCDC86, CCNB1, CCNL1, CD3D, CDC25A, CDCA5, CDIPT, CDK12, CDK2, CDS2, CELSR2, CENATAC, CENPF, CENPH, CENPT, CEP192, CEP290, CEPT1, CFAP20, CFL1, CFLAR,
CH25H, CHCHD1, CHCHD3, CHTF18, CHTOP, CIAO2A, CIP2A, CKS2, CLDND2, CLEC18B, CLEC18C, CMC1, CMTR1, CNOT1, CNOT2, CNTNAP3, CNTNAP3B, COG1, COG3, COG4, COG6, COG7, COIL, COMMD5, COPS3,
COQ2, COQ4, COX19, COX20, COX6A1, COX6B1, COX7C, COXFA4, CPSF4, CRIPTO, CRLS1, CROCC, CSRP2, CSTF1, CTAG1B, CTAGE9, CTDNEP1, CTU1, CTU2, CUL1, CWC25, CWF19L2, CXADR, CXCL2, CXXC1,
CYCS, DCP2, DCPS, DCTN1, DDI2, DDX1, DDX11, DDX28, DDX3X, DDX55, DGCR6, DHPS, DHX30, DHX33, DHX57, DIS3, DMRTC1, DNAAF10, DNAJA1, DNAJB11, DNAJC11, DNAJC19, DNAJC2, DNAJC9, DNLZ,
DNM1L, DNMT1, DOHH, DPAGT1, DPH1, DPM3, DPY30, DRD5, DROSHA, DSCC1, DUSP1, DYNLL1, E2F3, E4F1, EAPP, EBPL, EEF1G, EEF2KMT, EHMT2, EIF1AY, EIF2B1, EIF3H, EIF3K, EIF4B, EIF4E2,
EIF4G1, EIF4G2, ELF2, ELP2, ELP5, ELP6, EPC2, EPCAM, ERAL1, ERCC6-PGBD3, ERCC6L, ERICH6, ESCO2, EXOSC10, EXTL3, F8A3, FAAP20, FABP5, FAHD2B, FAM156A, FAM168A, FAM204A, FAM25A, FAM86C1P, FAM91A1,
FANCM, FAR2, FBXO42, FDXR, FERMT2, FNTB, FOSL1, FOXM1, FOXN3, FRG1, FTSJ3, FXN, G6PD, GABPB1, GADD45GIP1, GAPDH, GAR1, GDPD2, GEMIN2, GFER, GFM1, GLE1, GLRX3, GMNN, GNB1L,
GNG5, GOLT1B, GOSR1, GOT2, GPHRA, GPI, GPX4, GTF2H2, GTF2H3, GTF3C3, GTF3C4, GTF3C5, H2AB1, H2AC12, H2AC4, H2AZ1, H2BC12, H2BC5, H3-3B, H3C1, H4C2, H4C3, HIGD2A, HIKESHI, HLA-A,
HMGB1, HMGB3, HNRNPA1, HNRNPCL1, HNRNPD, HNRNPF, HNRNPM, HSBP1, HSCB, HSD17B10, HSD17B12, HSD3B1, HSF5, HSP90AA1, HSPD1, HUWE1, HYOU1, ICE2, IDH3A, IER3IP1, IFITM2, IGF1R, IKBKG, IMPDH2, ING3,
INO80B, INS, INTS10, INTS12, INTS13, INTS14, INTS15, INTS5, IPO7, IPO9, IQCJ-SCHIP1, ISCA1, ISCA2, ISY1-RAB43, ITGAV, ITM2B, JTB, JUN, KANSL1, KAT2A, KAT5, KCTD10, KDSR, KIF20A, KIF22,
KLF16, KPNA4, KRABD4, KRT8, KRT81, KRTAP12-4, KRTAP19-6, KRTAP21-2, KRTAP4-8, KRTAP5-3, KRTAP5-8, KTI12, LAGE3, LANCL3, LARP1, LARP4, LAYN, LCE5A, LGALS9C, LILRA6, LIMD2, LIMS4, LMNA, LRPPRC, LSM10,
LSM12, LTB4R, MAEA, MAFF, MAGEA9, MAP3K4, MAP3K7, MARS2, MATR3, MBTPS1, MBTPS2, MCMBP, MCPH1, MCTS1, MDGA2, MED1, MED26, MED29, MED8, METAP1, METAP2, METTL15, METTL3, METTL5, MIS18A,
MIS18BP1, MIX23, MKRN1, MMS19, MNAT1, MOB4, MOCS3, MPHOSPH6, MRGBP, MRGPRX3, MRPL10, MRPL16, MRPL17, MRPL18, MRPL19, MRPL2, MRPL20, MRPL23, MRPL27, MRPL28, MRPL3, MRPL32, MRPL37, MRPL38, MRPL41,
MRPL42, MRPL43, MRPL44, MRPL45, MRPL46, MRPL47, MRPL50, MRPL51, MRPL53, MRPL54, MRPL55, MRPL58, MRPL9, MRPS12, MRPS17, MRPS18C, MRPS22, MRPS25, MRPS28, MRPS30, MRPS31, MRPS33, MRPS34, MRPS35, MRPS5,
MRPS6, MST1, MSTO1, MTFMT, MTG2, MTIF2, MTPAP, MTRF1L, MYH9, NAA25, NAA30, NACA, NACA2, NADK, NAE1, NAF1, NASP, NBAS, NCOA4, NDOR1, NDUFA11, NDUFA5, NDUFAB1, NDUFB5, NDUFB7,
NDUFS2, NELFA, NELFE, NFE2L3, NFYA, NFYB, NIPBL, NOC3L, NOC4L, NOL3, NOLC1, NOP53, NOP9, NOTCH2NLA, NRAS, NRDC, NSMCE1, NSMCE2, NSMCE3, NSMCE4A, NSUN4, NUDCD3, NUDT11, NUDT16L1, NUMA1,
NUP35, NUP58, NUPR2, NUTM2G, NXT1, OIP5, OLA1, ORC3, ORC5, OSBP, OTUD5, OXA1L, PA2G4, PABIR1, PAF1, PAK1, PARL, PARN, PAXBP1, PBX2, PDCD5, PDCL, PDCL3, PDE12, PDE6H,
PDPR, PDS5A, PDSS1, PELO, PFN1, PGAM1, PGK1, PI4KA, PIGY, PINX1, PITRM1, PKN2, PLA2G12A, PLAC9, PLEKHM1, PLG, PMVK, PNISR, PNKP, PNMA6A, POLE3, POLQ, POLR1D, POLR1E, POLR2M,
POLR3D, POLRMT, POTED, POTEG, POU5F1, PPA2, PPAT, PPID, PPIE, PPP1CA, PPP1R14B, PPRC1, PQBP1, PRAC1, PRAMEF22, PRB1, PRCC, PRDM10, PRDX3, PRKRIP1, PROS1, PRP4K, PRPF39, PRRC2C, PSG2,
PSG4, PSG5, PSMC5, PSMD8, PSMF1, PTMA, PTMS, PTP4A1, PTPMT1, PYURF, QRSL1, RAB1A, RAB1B, RAB40A, RAB6A, RABL3, RAD52, RAD9A, RALBP1, RALGAPA1, RANBP2, RBM15, RBM28, RBM48, RBM7,
RCC1L, RDM1, RELA, REV3L, RFC1, RFPL4AL1, RGPD2, RIF1, RILP, RIMBP3B, RMI1, RNASEK, RNF103-CHMP3, RNF11, RNF168, RNF4, RNF40, RNF8, RPL10, RPL26L1, RPL36AL, RPN1, RPN2, RPS19BP1, RRAGA,
RRP36, RTCB, RTEL1, RTRAF, RTTN, SARS2, SART1, SCAF1, SCAP, SCGB1C1, SCYL1, SEC11A, SEC16A, SEC61B, SEC62, SEC63, SFSWAP, SHOC2, SHQ1, SIGLEC11, SINHCAF, SKP2, SLC25A38, SLC25A5, SLC33A1,
SLC39A10, SLIRP, SMAD4, SMG7, SMS, SNAPIN, SNIP1, SNRPA, SNRPC, SNX19, SOD2, SOFU1, SPANXA2, SPCS1, SPMIP10, SPRING1, SPRR1B, SPRR2G, SRF, SRP72, SRPRB, SRRM2, SRSF6, SSBP1, STARD7,
STEEP1, STIL, STX5, SUGT1, SUPT4H1, SURF6, SUZ12, SVBP, TADA2A, TAF13, TAF1D, TAF2, TAF5, TAF8, TAFAZZIN, TAMM41, TARS2, TAX1BP3, TBCC, TBCE, TBL1XR1, TBP, TCEAL3, TCERG1, TEAD3,
TELO2, TEX13B, TFAM, TFB2M, TFDP1, THG1L, TIGD1, TIMCC, TIMM22, TIMM29, TIMM50, TIMM8A, TIMMDC1, TKT, TLK2, TMEM167A, TMEM185B, TMEM242, TMPRSS13, TOE1, TOMM20, TPI1, TPRKB, TRAIP, TRAM1L1,
TRAPPC13, TRAPPC2L, TRAPPC4, TRIM43, TRIM48, TRIM49, TRIM61, TRMT10C, TRMT6, TRPM7, TSC22D2, TSEN2, TSEN34, TSEN54, TSLIG3B, TTC4, TTF1, TUBB2B, TUBG2, TUFM, TWNK, TXNRD1, UBA3, UBA6, UBC,
UBE2N, UBE2S, UBQLN4, UCHL5, UFC1, UNC50, UQCR11, UQCRH, UQCRQ, URM1, USB1, USE1, USP1, USP17L10, USP32, USP36, UTP23, UTP3, VDAC2, VDAC3, VPS13D, VPS29, VPS35, VPS41, VPS54,
VPS72, VRK1, WAC, WAPL, WARS2, WBP1, WDR24, WDR46, WDR48, WDR55, WDR7, WDR73, WDR74, XAGE3, XCL1, XRCC3, XRN1, YAP1, YARS2, YEATS2, YEATS4, YIPF5, YLPM1, YME1L1, YPEL5,
YWHAZ, YY1, ZC3H13, ZC3H18, ZCRB1, ZDHHC20, ZEB2, ZFC3H1, ZMAT5, ZNF141, ZNF143, ZNF148, ZNF212, ZNF236, ZNF273, ZNF285, ZNF468, ZNF559, ZNF574, ZNF593, ZNF622, ZNF658, ZNF729, ZNF730, ZNF780A,
ZNF85, ZNF98, ZNHIT3, ZNHIT6, ZRANB2, ZRSR2, ZZZ3
